Organism: Mus musculus
Source: MSigDB 2026.2.Mm, Mammalian Phenotype Ontology

Members (54):
Abl1, Aff1, Atm, Cbl, Cd247, Crlf2, Dclre1c, Dicer1, Dock2, Dsg3, Elk4, Foxn1, H2-Ab1, Hax1, Hivep2, Htra2, Ikzf1, Il15ra, Il2rg, Il7, Itgb2, Jak3, Lck, Lcp2, Ltbr,
Mcl1, Mdm4, Myb, Nfkb1, Nlrp1a, Pknox1, Pnp, Pole4, Ppp3cb, Prkdc, Ptcra, Ptpn2, Ptprc, Rasgrp1, Rfx5, Rhoh, Runx1, Sell, Spns2, Stat1, Stat2, Sting1, Stk4, Tcf7, Themis,
Tnfrsf9, Vav1, Xrcc6, Zfp335

Gene list: MP_DECREASED_SINGLE_POSITIVE_T_CELL_NUMBER
reduced number of T cells bearing either CD4 or CD8 markers on their surface
Exact source: MP:0008083
